Organism: Homo sapiens
Source: Harmonizome dataset GO Biological Process Annotations 2015
Set type: biological process

Genes (26):
- STAT3 (signal transducer and activator of transcription 3)
- SOX14 (SRY-box transcription factor 14)
- NKX6-1 (NK6 homeobox 1)
- KIF20B (kinesin family member 20B)
- PAX6 (paired box 6)
- UNC5D (unc-5 netrin receptor D)
- SEMA3A (semaphorin 3A)
- OLFM1 (olfactomedin 1)
- GPR173 (G protein-coupled receptor 173)
- PLXNB2 (plexin B2)
- SHTN1 (shootin 1)
- FLRT2 (fibronectin leucine rich transmembrane protein 2)
- CDH1 (cadherin 1)
- SRGAP2C (SLIT-ROBO Rho GTPase activating protein 2C)
- SRGAP2 (SLIT-ROBO Rho GTPase activating protein 2)
- ADGRG1 (adhesion G protein-coupled receptor G1)
- RELN (reelin)
- ZSWIM6 (zinc finger SWIM-type containing 6)
- NSMF (NMDA receptor synaptonuclear signaling and neuronal migration factor)
- DAB2IP (DAB2 interacting protein)
- SCRT1 (scratch family transcriptional repressor 1)
- RAPGEF2 (Rap guanine nucleotide exchange factor 2)
- GNRH1 (gonadotropin releasing hormone 1)
- ULK4 (unc-51 like kinase 4)
- COL3A1 (collagen type III alpha 1 chain)
- SCRT2 (scratch family transcriptional repressor 2)

Gene set: regulation of neuron migration
Any process that modulates the frequency, rate or extent of neuron migration. (Gene Ontology, GO_2001222)
Link: http://amigo.geneontology.org/amigo/term/GO:2001222
